# histone H4 acetylation (GO:0043967)

Organism: Caenorhabditis elegans
Source: WormEnrichr library GO Biological Process AutoRIF Predicted zscore
Set type: genes predicted for the term from their co-expression with genes already linked to it

Genes (200):
Y57A10A.4, C09D4.4, C50B6.3, lin-54, smc-5, pold-1, F52C6.3, heri-1, htp-3, rcor-1, cfp-1, B0511.12, morc-1, rad-50, wapl-1, knl-2, unc-71, rif-1.1, ztf-1, dog-1, gro-1, mel-28, mip-2, ced-4, ythc-2,
clk-2, mog-7, set-5, ani-1, srgp-1, athp-2, spdl-1, hcp-1, teg-4, hira-1, cdc-5L, rig-4, nfi-1, ztf-8, npp-3, unc-59, dnsn-1, ints-2, apr-1, Y119C1A.1, rod-1, lin-35, npp-10, sin-3, C06A5.3,
let-363, met-2, hrpk-2, mcm-10, gcn-2, C30G12.6, usp-48, daf-15, msh-6, secs-1, thoc-2, K08F9.4, dscc-1, clsp-1, F12F6.1, nefr-1, isw-1, spr-5, smc-6, duo-3, athp-1, brf-1, rrf-3, F54B3.1, bath-11,
ZK809.5, orc-1, eri-1, pig-1, Y24F12A.1, rgr-1, tbck-1, F57C9.4, pcmd-1, gldr-2, efl-1, F26G1.1, zen-4, aap-1, ubr-5, pqn-59, C28A5.1, rtel-1, zyg-9, nop-1, capg-1, K06B9.4, klp-19, citk-2, emb-5,
gei-6, smc-4, hcp-6, lin-49, phf-10, dcr-1, unc-40, cep-1, citk-1, pbrm-1, atm-1, T26A5.2, fcd-2, icp-1, mes-4, sna-2, set-21, swsn-4, dom-3, dpy-26, polq-1, C50F2.2, hcp-2, rad-54.L2, rsa-2,
C49F5.6, tam-1, mcm-7, let-502, Y50D4A.1, plk-1, sur-2, orc-4, gsox-1, ced-9, bmk-1, ccep-97, T26A5.6, nmy-2, snpc-4, npp-15, tim-1, ints-4, smc-3, kle-2, C18H2.2, smrd-1, apc-1, apc-17, smgl-2,
let-418, dna-2, npp-6, prp-8, glp-1, btf-1, ulp-2, scc-3, bath-34, rmh-1, lex-1, bltp-2, brc-1, top-2, mes-3, lag-1, leo-1, sftb-1, mut-7, C27F2.7, T24D1.2, tra-2, T16G12.6, xnp-1, drsh-1,
C32D5.10, R119.1, pcaf-1, mre-11, pola-1, ztf-18, him-1, sumv-1, swsn-7, npp-21, aspm-1, mtr-4, evl-14, msh-5, pole-1, jhdm-1, ints-7, nrde-1, ndc-80, trr-1, cyk-4, scc-1, hsr-9, gon-4, mtk-1
